Organism: Mus musculus
Source: Gene Ontology annotations
Aspect: biological process
Evidence codes: IEA electronic annotation; IMP mutant phenotype; ISO sequence orthology

Genes annotated directly (5):
- Ccn3 (cellular communication network factor 3): involved in, IMP PMID:23653360
- Fzd9 (frizzled class receptor 9): involved in, IMP PMID:24391920
- Lgr6 (leucine-rich repeat-containing G protein-coupled receptor 6): acts upstream of or within, IMP (occurs in limb digit) PMID:26460010
- Postn (periostin, osteoblast specific factor): involved in, IEA
- Tmem18 (transmembrane protein 18): involved in, ISO

GO term: bone regeneration
The regrowth of bone following its loss or destruction.
Identifier: GO:1990523
Parent terms: is a tissue regeneration
